Oromandibular Dystonia
Homo sapiens, Harmonizome dataset DisGeNET Gene-Phenotype Associations

A focal dystonia that is characterized by distortions of the mouth and tongue. (Human Disease Ontology, DOID_0050843)

Link: https://www.disgenet.org/browser/0/1/0/C2242577
Set type: phenotype
Association: gene-phenotype associations curated from genetic association studies
Measurement: genetic association by data aggregation from genome-wide association and other genetic association studies

Genes (12):
ANO3, ATN1, C19orf12, COASY, COL6A3, GCH1, KMT2B, OMD, PANK2, SLC39A14, THAP1, TIMM8A
